# ML1 THYROID

Organism: Homo sapiens
Source: Enrichr library Cancer Cell Line Encyclopedia
Set type: genes highly expressed in a cancer cell line relative to other lines
Resource: https://portals.broadinstitute.org/ccle/home

Genes (110):
TMEM169, DGKI, TMEM130, COL14A1, CALCB, KLHDC8A, CFHR2, NETO1, PCSK1, ISLR, FOXE1, MXRA5, FNDC1, LOC100505573, F2RL2, KRT86, SLC5A3, PENK, IL1R1, CFI, XKR4, SLC8A1, CYP17A1, TSPAN18, SEMA3E,
CLDN16, LIX1, PPP1R1C, EPB41L5, GRIN2A, TSHR, FAM13C, ARL9, TG, LOC100131691, HSPA12A, KCNE4, PDK4, NKX2-1, SFTA3, PAX8, KLRA1P, CLIC2, THBS3, TRIM55, CARMN, ZNF436, FRZB, KRT27, KCNJ16,
SULF1, PPARGC1A, SLCO1C1, SST, PYGM, MYOCD, NR3C2, LOC284751, MGC16703, NRK, PARD6B, CCDC85A, DAPL1, PRDM16, ITGB3, SERTM1, HTN3, TREM1, PKNOX1, NPW, LINC00102, SNCG, PORCN, ULBP3, EFCAB13,
PDE3A, OASL, PDE1A, TMEM100, STATH, RDH10, SGIP1, SEMA6D, IDO1, SLIT3, ZCCHC12, RASD2, PDIA3, INSC, C16orf89, DIO1, GGT5, ST6GALNAC3, DMRT3, PKD1L1-AS1, NYAP2, IGFBP5, SHE, FZD1, CA13,
CRLF1, ABCA8, CNTN6, PDE4D, LY6S-AS1, TPO, MRC2, IPO13, MXRA8, OTOS
